GO term: negative regulation of ATP metabolic process
Species: Rattus norvegicus
Database: Gene Ontology annotations
Description: Any process that stops, prevents or reduces the frequency, rate or extent of ATP metabolic process.
Identifier: GO:1903579
Synonyms: down regulation of ATP metabolic process; down regulation of ATP metabolism; down-regulation of ATP metabolic process; down-regulation of ATP metabolism; downregulation of ATP metabolic process; downregulation of ATP metabolism
Parent terms: is a negative regulation of purine nucleotide metabolic process; is a regulation of ATP metabolic process
Regulates: negatively regulates ATP metabolic process
Child terms with annotated genes: negative regulation of glycolytic process (24); negative regulation of ATP biosynthetic process (5)
Aspect: biological process
Evidence codes: IEA electronic annotation; ISO sequence orthology

Genes annotated directly (2):
- Tspo (translocator protein): involved in, IEA; ISO
- Fis1 (fission, mitochondrial 1): involved in, IEA; ISO

Further genes annotated to more specific terms (29):
- Actn3 (actinin alpha 3)
- Atp5if1 (ATP synthase inhibitory factor subunit 1)
- Cbfa2t3 (CBFA2/RUNX1 partner transcriptional co-repressor 3)
- Ddit4 (DNA-damage-inducible transcript 4)
- Entpd1 (ectonucleoside triphosphate diphosphohydrolase 1)
- Fbp1 (fructose-bisphosphatase 1)
- Flcn (folliculin)
- Git1 (GIT ArfGAP 1)
- Hdac4 (histone deacetylase 4)
- Ier3 (immediate early response 3)
- Mir1 (microRNA 1)
- Mir1a-1 (microRNA 1a-1)
- Mir675 (microRNA 675)
- Mtch2 (mitochondrial carrier 2)
- Myog (myogenin)
- Ncor1 (nuclear receptor co-repressor 1)
- Nupr1 (nuclear protein 1, transcriptional regulator)
- Parp1 (poly (ADP-ribose) polymerase 1)
- Pfkfb1 (6-phosphofructo-2-kinase/fructose-2,6-biphosphatase 1)
- Pid1 (phosphotyrosine interaction domain containing 1)
- Ppara (peroxisome proliferator activated receptor alpha)
- Ppargc1a (PPARG coactivator 1 alpha)
- Ppp2ca (protein phosphatase 2 catalytic subunit alpha)
- Prkaca (protein kinase cAMP-activated catalytic subunit alpha)
- Sirt6 (sirtuin 6)
- Slc4a1 (solute carrier family 4 member 1 (Diego blood group))
- Stat3 (signal transducer and activator of transcription 3)
- Tigar (TP53 induced glycolysis regulatory phosphatase)
- Trim63 (tripartite motif containing 63)
